Organism: Drosophila melanogaster
Source: FlyEnrichr library GO Molecular Function 2018
Set type: genes annotated to a Gene Ontology molecular function

Genes (14):
Brms1, CG14220, Gug, HDAC1, HDAC11, HDAC3, HDAC4, HDAC6, Sap30, Sin3A, Sirt1, Sirt2, Sirt4, Sirt6

Gene list: histone deacetylase activity (GO:0004407)
